Organism: Homo sapiens
Source: Enrichr library Jensen COMPARTMENTS
Set type: proteins located in a subcellular compartment
Resource: http://compartments.jensenlab.org/

Genes (13):
PHLDB2, GM2A, HAMP, TCHP, PKD2, BSN, CLASP1, NLRP5, PRKCZ, MYO5B, PCLO, CLASP2, FABP1

Gene list: Cell cortex region
